vegetative growth: decreased rate (sodium chloride)
Saccharomyces cerevisiae S288C, Saccharomyces Genome Database phenotype annotations

Parent terms: is a vegetative growth: decreased rate

Genes whose perturbation gives this phenotype (8):
- SUP8 (tRNA-Tyr): null, systematic mutation set PMID:24453985
- YNCB0001W (tRNA-Leu): null, systematic mutation set PMID:24453985
- YNCC0001C (tRNA-Glu): null, systematic mutation set PMID:24453985
- YNCG0028W (tRNA-Leu): null, systematic mutation set PMID:24453985
- YNCK0021W (tRNA-Lys): null, systematic mutation set PMID:24453985
- YNCL0007W (tRNA-Arg): null, systematic mutation set PMID:24453985
- YNCL0008W (tRNA-Asp): null, systematic mutation set PMID:24453985
- YNCL0044W (tRNA-Glu): null, systematic mutation set PMID:24453985
